COG-E-352
Homo sapiens, Enrichr library DepMap WG CRISPR Screens Broad CellLines 2019

Set type: genes whose CRISPR knockout reduces the fitness of a cancer cell line
Resource: https://depmap.org/

Genes (342):
ABCG1 ABT1 ACD ACOT12 ACSL3 ADNP ADSS2 AGBL4 AHCYL1 ALDH18A1 ANKS6 ARID3A ARMC5 ASPM ATIC ATP1B3 ATP5F1A ATP5MC1 ATP6V0D1 BBLN BOLA2 BPTF BRD2 BRD8 BRIP1
BTAF1 BTBD9 C11orf68 C16orf86 C8orf33 CAMLG CBLN1 CCDC106 CCDC144NL CCP110 CD2BP2 CDC42SE1 CDIN1 CDK12 CDK4 CDK5RAP2 CDKN2AIP CEP135 CEP152 CEP55 CEP68 CEPT1 CHLSN CHP1 CHTF18
CHTOP CIT CLUH COA3 COA5 COG7 COX10 COX11 COX18 COX4I1 COX6A1 COXFA4 CS CTC1 CWC25 CYB5R4 CYFIP1 DCP2 DDN DDX19B DDX28 DHFR2 DHX30 DHX35 DIDO1
DLD DLST DNAJB12 DPPA2 DPPA3 DTX2 ECT2L EGLN2 EIF3J ELOVL1 ENSA EP300 FABP5 FH FLII FOXL2 FOXRED1 FPGS GABPB1 GABPB2 GART GATB GATC GET4 GJD4
GLRX3 GNG5 GOLGA6L10 GOLGA6L6 GOLGA8R GON4L GOT2 GPATCH1 GRINA GTF2H2 GTF3C3 GUCA2A H2AC14 H2AC18 H2BC10 H2BC15 H2BC18 HNRNPCL1 HNRNPF HS6ST1 IMPDH1 INO80B INSR INTS12 IPO5
IRS2 IRX3 KIAA1143 KIF20A KIFBP KMT2B KMT2D KMT5A KRT17 LARP4 LENG1 LGALS9B LIAS LIG1 LIG3 LIN52 LINC02875 LYRM2 MAP1LC3B MARCHF9 MCRS1 MCTP1 MDH2 MED15 MED24
MED27 MEX3A MICOS13 MINDY2 MLX MOK MPC2 MRM2 MRPL1 MRPL22 MRPL23 MRPL30 MRPL44 MRPL46 MRPL47 MRPL48 MRPL51 MRPS18C MRPS2 MRPS28 MRPS30 MT2A MTERF4 MTG1 MTHFD1
MTRF1L MTRNR2L1 MUS81 MXRA7 MYO18A NAA30 NAGLU NAMPT NBPF15 NDUFA10 NDUFA3 NDUFA9 NDUFAF1 NDUFAF4 NDUFAF5 NDUFAF7 NDUFB2 NDUFB3 NDUFB5 NDUFB7 NDUFB9 NDUFC1 NDUFC2 NDUFS1 NDUFS3
NDUFS7 NDUFS8 NDUFV1 NDUFV2 NFATC2IP NIPAL2 NIPBL NOA1 NOTO NPIPA5 NPIPB5 NPIPB6 NPM3 NSMCE4A NT5C3B NXT1 OGDH OGFOD1 OGFR OR4N2 OVCA2 OVOL2 PAICS PALB2 PARP10
PDCD6IP PDCL PDE12 PDS5A PFAS PFDN4 PHF23 PI4KB PIGH PLEC PLEKHN1 POLE3 POLG POTEC PPIAL4D PPP6R3 PREX1 PRODH PSMD9 PSPC1 PTCD1 PTMA PTTG1 PUM1 PYURF
RAB18 RAD1 RBM12 RBX1 REXO2 RFC1 RFFL RGPD2 RHPN1 RILPL2 RNF103 RNF123 RNF146 RPIA RPL13A RPL26L1 RPL35A RPUSD3 RPUSD4 SAP130 SCO1 SDHAF1 SERF2 SET SGPP1
SHMT2 SLC16A1 SLC16A5 SLC25A1 SLC25A19 SLC35G6 SLC4A5 SLX1A SMAGP SMUG1 SNRPA SNRPB2 SP2 SP3 SPDYE1 SPRING1 ST20 STAG1 STN1 SUDS3 TADA2B TAF6L TBC1D20 TBC1D28 TBP
TEFM TESK1 TFB1M TIMMDC1 TIPARP TM7SF2 TMED10 TMEM127 TMEM240 TMEM97 TPM4 TRAPPC13 TREML2 TRIT1 TRMT10C TRUB2 TSSK3 TUBD1 TUFM TVP23C TWF1 UBE2C UBE4B UCN UPF3A
UQCR10 USP14 UTP6 UXS1 WBP1L WDR59 WDR83 XRCC1 YBEY YWHAZ ZBTB39 ZC3H3 ZDHHC7 ZNF133 ZNF506 ZNF629 ZNF728
